Organism: Rattus norvegicus
Source: Gene Ontology annotations
Aspect: biological process
Evidence codes: IMP mutant phenotype

Genes annotated directly (1):
- Htr7 (5-hydroxytryptamine receptor 7): involved in, IMP PMID:31125290

GO term: regulation of vein smooth muscle contraction
Any process that modulates the frequency, rate or extent of vein smooth muscle contraction.
Identifier: GO:0062086
Parent terms: is a regulation of vascular associated smooth muscle contraction
Regulates: regulates vein smooth muscle contraction
